Compound: DULOXETINE HYDROCHLORIDE
Species: Homo sapiens
Database: DSigDB
Evidence: PubChem bioassay activity

Targets (5):
- ADRB2 (adrenoceptor beta 2)
- AHR (aryl hydrocarbon receptor): Potency 11.8832 uM
- AR (androgen receptor): Potency 21.3138 uM; Potency 26.6032 uM
- GLP1R (glucagon like peptide 1 receptor): Potency 11.2202 uM
- TDP1 (tyrosyl-DNA phosphodiesterase 1): Potency 16.3601 uM; Potency 16.7889 uM; Potency 21.136 uM; Potency 23.1093 uM
